Set: GOBP_NEGATIVE_REGULATION_OF_PROTEIN_POLYMERIZATION
Species: Mus musculus
Database: MSigDB 2026.2.Mm, GO biological process
Description: negative regulation of protein polymerization
Exact source: GO:0032272

Members (73):
Add2 Eps8 Tmod4 Capza2 Vill Ssh3 Tlr2 Map2 Inpp5j Ssh2 Cfl1 Eml2 Lmod3 Tmod1 Ssh1 Bbs4 Pecam1 Sgk1 Tmod2 Fkbp4 Pfn2 Kank2 Snca Tmsb4x Lmod1
Arpc2 Mtpn Capza3 Myadm Hip1r Capn1 Kank1 Rdx Add3 Tubb4a Clip3 Stmn1 Flii Avil Tmsb15b2 Cdh5 Twf2 Arfgef1 Mapre1 Twf1 Scin Svil Arhgef7 Fhod3 Dyrk1a
Carmil1 Capza1 Capza1b Capg Prkcd Lmod2 Tpm1 Tmod3 Carmil2 Vil1 Mkks Cracd Capzb Tbcd Evl Kank3 Slit2 Add1 Cyrib Vdac2 Kank4 Gsn Stmn2
